# abnormal paranasal sinus morphology

Organism: Mus musculus
Source: Mouse Genome Informatics, Mammalian Phenotype annotations of single-gene genotypes

any structural anomaly of the paired air-filled cavities surrounded by the bones of the face that are lined by mucous membranes and are continuous with the nasal cavity

Genes whose perturbation gives this phenotype (2):
- Cftr (CF transmembrane conductance regulator): Cftr<tm1Unc>/Cftr<tm1Unc> PMID:1380723
- Gas2l2 (growth arrest-specific 2 like 2): Gas2l2<tm1a(KOMP)Wtsi>/Gas2l2<tm1a(KOMP)Wtsi> PMID:30665704

Further genes annotated to more specific terms (3):
- Aldh1a3 (aldehyde dehydrogenase family 1, subfamily A3)
- Ank (progressive ankylosis)
- Pgap1 (post-GPI attachment to proteins 1)

Identifier: MP:0002240
Synonyms: abnormal paranasal sinuses morphology
Parent terms: is a abnormal respiratory system morphology; is a abnormal facial morphology
Child terms with annotated genes: abnormal maxillary sinus morphology (1); absent paranasal sinus (3)
